ISWI-type complex
Arabidopsis thaliana, Gene Ontology annotations

Any nuclear protein complex that contains an ATPase subunit of the imitation switch (ISWI) family. ISWI ATPases are involved in assembling chromatin and in sliding and spacing nucleosomes to regulate transcription of nuclear RNA polymerases I, II, and III and also DNA replication, recombination and repair.

Identifier: GO:0031010
Parent terms: is a SWI/SNF superfamily-type complex
Child terms with annotated genes: CHRAC (1); Isw1 complex (1); RSF complex (2)
Aspect: cellular component
Evidence codes: IBA biological aspect of ancestor; IDA direct assay; IEA electronic annotation

Genes annotated directly (16):
- AT1G05380 (Acyl-CoA N-acyltransferase with RING/FYVE/PHD-type zinc finger protein): part of, IBA
- AT1G18950 (DDT domain superfamily): part of, IDA PMID:32115743; IBA
- AT1G67780 (Zinc-finger domain of monoamine-oxidase A repressor R1 protein): part of, IDA PMID:32115743
- AT4G14920 (Acyl-CoA N-acyltransferase with RING/FYVE/PHD-type zinc finger protein): part of, IBA
- AT5G08630 (DDT domain-containing protein): part of, IDA PMID:32115743
- AT5G12400 (PHD-finger and DNA binding domain-containing protein): part of, IDA PMID:32115743; IBA
- AT5G22760 (PHD finger family protein): part of, IDA PMID:32115743; IBA
- AT5G25580 (uncharacterized protein): part of, IDA PMID:32115743
- AT5G38690 (Zinc-finger domain of monoamine-oxidase A repressor R1 protein): part of, IDA PMID:32115743
- CHR11 (chromatin-remodeling protein 11): part of, IDA PMID:32115743; IEA
- CHR17 (chromatin remodeling factor17): part of, IDA PMID:32115743; IEA
- HB-1: part of, IDA PMID:32115743; IBA
- MSI3 (Transducin family protein / WD-40 repeat family protein): part of, IDA PMID:32358072
- PTM (PHD type transcription factor with transmembrane domain protein (PTM)): part of, IDA PMID:32115743; IBA
- RLT2 (Homeodomain-like transcriptional regulator): part of, IDA PMID:32115743; IBA
- ROS4 (Acyl-CoA N-acyltransferase with RING/FYVE/PHD-type zinc finger protein): part of, IBA

Further genes annotated to more specific terms (2):
- FHA2 (SMAD/FHA domain-containing protein)
- NF-YB11 (nuclear factor Y, subunit B11)
